# Flavonoids

Organism: Homo sapiens
Source: Harmonizome dataset CTD Gene-Chemical Interactions
Set type: chemical
Association: gene-chemical associations by manual literature curation
Measurement: association by literature curation

Any organic molecular entity whose stucture is based on derivatives of a phenyl-substituted 1-phenylpropane possessing a C15 or C16 skeleton, or such a structure which is condensed with a C6-C3 lignan precursors. The term is a 'superclass' comprising all members of the classes of flavonoid, isoflavonoid, neoflavonoid, chalcones, dihydrochalcones, aurones, pterocarpan, coumestans, rotenoid, flavonolignan, homoflavonoid and flavonoid oligomers. Originally restricted to natural products, the term is also applied to synthetic compounds related to them. (Chemical Entities of Biological Interest Ontology, CHEBI_72544)

Genes (31):
ABCC1, AGT, AGTRAP, AHR, APOB, ASAH2, BAK1, BAX, BCL2, BCL2L1, CASP3, CASP9, CAT, CYBA, CYCS, CYP19A1, CYP1A1, CYP2E1, ESR1, IGF1, MMP9, NOS2, PARP1, PPARGC1A, SMPD2,
STAT1, SULT1A1, TIMP1, TOP1, TP53, UGT1A1

Link: http://ctdbase.org/detail.go?type=chem&acc=D005419
